GO term: dUTP catabolic process
Species: Mus musculus
Database: Gene Ontology annotations
Description: The chemical reactions and pathways resulting in the breakdown of dUTP, deoxyuridine (5'-)triphosphate.
Identifier: GO:0046081
Synonyms: dUTP breakdown; dUTP catabolism; dUTP degradation
Parent terms: is a deoxyribonucleoside triphosphate catabolic process; is a pyrimidine deoxyribonucleoside triphosphate catabolic process; is a pyrimidine deoxyribonucleotide catabolic process; is a dUTP metabolic process
Aspect: biological process
Evidence codes: IBA biological aspect of ancestor; IEA electronic annotation; ISO sequence orthology

Genes annotated directly (1):
- Dut (deoxyuridine triphosphatase): involved in, IEA; IBA; ISO
